Organism: Mus musculus (genes given as human orthologs)
Source: Harmonizome dataset MPO Gene-Phenotype Associations
Set type: phenotype
Association: gene-phenotype associations from phenotyping studies of knockout mice
Measurement: association by various assays depending on phenotype

Genes (12):
- APOA4 (apolipoprotein A4)
- SIRT7 (sirtuin 7)
- GPAM (glycerol-3-phosphate acyltransferase, mitochondrial)
- MTTP (microsomal triglyceride transfer protein)
- AGRP (agouti related neuropeptide)
- CES1 (carboxylesterase 1)
- FOXO1 (forkhead box O1)
- MIA2 (MIA SH3 domain ER export factor 2)
- PNPLA2 (patatin like domain 2, triacylglycerol lipase)
- SIK3 (SIK family kinase 3)
- APOE (apolipoprotein E)
- HIF1AN (hypoxia inducible factor 1 subunit alpha inhibitor)

Set: decreased circulating vldl triglyceride level
lower than average concentration in the blood of very low density lipoprotein, which normally transports triglycerides from the intestine and liver to muscle and adipose tissue (Mammalian Phenotype Ontology, MP_0003976)
Link: http://www.informatics.jax.org/searches/Phat.cgi?id=MP:0003976
